Organism: Xenopus tropicalis
Source: Gene Ontology annotations
Aspect: biological process
Evidence codes: IBA biological aspect of ancestor; ISS sequence or structural similarity

Genes annotated directly (2):
- hells (helicase, lymphoid specific): involved in, IBA
- suv39h2 (suppressor of variegation 3-9 homolog 2): acts upstream of or within, ISS

GO term: pericentric heterochromatin formation
The compaction of chromatin located adjacent to the CENP-A rich centromere 'central core' and characterized by methylation of histone H3K9, into heterochromatin, resulting in the repression of transcription at pericentric DNA.
Identifier: GO:0031508
Synonyms: centromere chromatin silencing; centromeric heterochromatin biosynthesis; centromeric heterochromatin formation; centromeric silencing; chromatin silencing at centromere; heterochromatic silencing at centromere
Parent terms: is a constitutive heterochromatin formation
